# response to alcohol (GO:0097305)

Organism: Caenorhabditis elegans
Source: WormEnrichr library GO Biological Process AutoRIF Predicted zscore
Set type: genes predicted for the term from their co-expression with genes already linked to it

Genes (200):
aat-5, abts-3, ace-2, acy-3, aex-3, ampd-1, arrd-17, bar-1, C26D10.6, C34F6.10, cab-1, cal-4, camt-1, ccb-1, cdk-14, cdka-1, ceh-18, cest-26, cha-1, ckk-1, ckr-2, clh-2, clip-1, cpna-5, daf-5,
dgk-5, DH11.5, dkf-2, dlk-1, dmsr-1, dmsr-8, dop-1, dop-2, dop-5, dyc-1, dyn-1, eat-4, egl-10, egl-19, egl-2, egl-21, egl-44, egl-8, exp-2, F10E7.9, F20D6.8, F21D12.3, F28E10.1, F32B5.6, F32B5.7,
F37A8.5, F46G10.2, F54G2.1, fbxl-1, frm-3, gar-2, gbb-1, gbb-2, gfrl-1, glb-24, gpa-3, gpa-7, gpcp-1, H01G02.3, H10E21.5, hda-4, hif-1, hlh-11, hlh-30, ida-1, igeg-1, ilcr-1, inx-1, jip-1, jnk-1,
jph-1, jun-1, K02A6.3, K05F1.6, kcc-2, kcnl-1, kin-1, kin-2, kin-29, klp-4, klu-1, klu-2, kvs-3, lec-3, let-756, lev-10, lgc-39, lgc-50, lgc-56, lim-9, lin-14, lin-18, madd-4, marc-5, mec-1,
mef-2, mfsd-6, mgl-2, mpz-1, nca-2, ncr-1, ncs-2, ncx-2, ncx-4, nep-11, nep-2, nep-21, nep-26, nfki-1, nhr-1, nhr-45, nhr-6, nhr-88, nlg-1, nlp-13, nlp-14, nlp-8, npr-2, npr-28, nrsn-1,
nrx-1, nssp-70, olrn-1, pde-1, pde-3, pde-4, pde-6, pdf-1, pdfr-1, pghm-1, pitp-1, pkc-1, plc-1, pll-1, prhg-1, ptl-1, qui-1, rab-3, rbf-1, rgs-6, rimb-1, rpy-1, rskn-2, saeg-1, sbt-1,
seb-3, sem-4, shl-1, sipa-1, slo-2, snt-4, soc-2, spv-1, srr-4, T07F12.4, T12A7.2, T13H5.1, T28D6.5, tax-6, tent-5, tmc-1, tom-1, tpa-1, trk-1, trp-2, twk-8, tyra-3, unc-1, unc-10, unc-103,
unc-104, unc-13, unc-14, unc-18, unc-2, unc-36, unc-43, unc-49, unc-53, unc-58, unc-64, unc-7, unc-79, unc-80, unc-9, vhp-1, VM106R.1, xbx-5, Y105C5A.15, Y43E12A.2, Y54G2A.26, ZC581.9, zfh-2, ZK470.2, zyx-1
